Organism: Homo sapiens
Source: CellMarker 2.0
Tissue: Skin
Condition: Head And Neck Squamous Cell Carcinoma

Marker genes (4):
- CD8A (CD8 subunit alpha): reported as CD8; experiment (PMID 35418195)
- CD45RA: experiment (PMID 35418195)
- CD3: experiment (PMID 35418195)
- CD27 (CD27 molecule): experiment (PMID 35418195)

Cell type: Naive CD8+ T cell, Skin, Head And Neck Squamous Cell Carcinoma
Papers: PD-L1 and ICOSL discriminate human Secretory and Helper dendritic cells in cancer, allergy and autoimmunity. Nature communications 2022 (PMID 35418195)
